Organism: Homo sapiens
Source: miEAA, miRPathDB GO Cellular component mature

microRNAs (1):
- hsa-miR-29a-3p

microRNA set: integrin complex
